Organism: Homo sapiens
Source: Harmonizome dataset PFOCR Pathway Figure Associations 2024
Set type: pathway
Association: protein-pathway associations extracted from figures in published literature
Measurement: association by literature curation

Genes (16):
JAK2, SHE, RAC1, SOCS1, MAP2K2, NMI, HRAS, STAT1, GRB2, EBP, NEK3, RHOA, CAT, RHO, CSH1, TEC

Gene list: PMC10474200__F5
Prolactin signaling pathway (Pathway Figure Optical Character Recognition, )
Study: PMC10474200
Link: https://pfocr.wikipathways.org/figures/PMC10474200__F5.html
